Organism: Homo sapiens
Source: KEA3, mentha library
Content: binding partners from mentha

Interacting proteins (41):
AKT1, AKT2, ALAS1, ALK, CACNG5, CBL, CDH5, CHRM3, CRK, DOCK5, DVL3, EFNB2, EGFR, ERBB3, FLRT1, GAB2, GRB2, HAVCR2, HCK, HPS6, IL20RA, IRS1, NLGN3, NTRK1, P4HA2,
PAK1, PCBP1, PIK3R1, PIK3R2, PIK3R3, PRKCD, PRKCE, PTGER3, RAB5A, RAPGEF5, RNF19B, TFCP2, TGFBR2, TMEM52B, YWHAQ, ZDHHC1

Kinase: PIK3CB (phosphatidylinositol-4,5-bisphosphate 3-kinase catalytic subunit beta)
